INTS11 (integrator complex subunit 11) (part 7 of 10)
Homo sapiens, GTRD 20.06

Method: at least one ChIP-seq meta-cluster of the factor in the promoter, -1000 to +100 bp from the transcription start site

Bound genes, continued:
LOC124900383, RPEL1, ZNF337-AS1, MRPS35, SOCS5P5, DUSP3, ENSG00000225194, MIR4314, FGF14, RNU6-536P, FHL1P1, MED19, ST6GALNAC1, TRPC2, ALS2, CCDC30, TRBV9, COX17, SLC16A13, SLFN5, ATP6AP2, SFXN4P1, LINC01447, PSMB3, FASTKD5,
LOC730668, PGAP2, CA15P1, H2AC8, ENSG00000274064, ENSG00000277994, AC233701.1, ENSG00000272721, TCF7L2, LOC105371090, VPS37D, PEX19, CLECL1P, HBA2, RBISP6, ERICH6-AS1, BBC3, LOC101927702, CD47, STRIP1, COL5A3, ENSG00000280852, ENSG00000235128, FBXO32, TMPRSS12,
CFL1P1, ENSG00000280987, LSM14A, SUSD3, EXD3, HHEX, TBP, BTBD3, FRMD8, GALR2, WDR89, MTX1, TIAL1, KIRREL3-AS3, AVL9, ENSG00000237352, LRFN3, ENSG00000264138, DBP, SGSM3, RPL35P3, AGK-DT, ALG3, CSTB, GCC2-AS1,
NCAM1, H2AC20, SOX9-AS1, RBM14-RBM4, AC015977.2, GTF2A1-AS1, ENSG00000254635, NUBP1, OR51F2, AL590714.1, BRIX1, LINC02029, NKX2-6, PAK1IP1, AL121672.3, AC084398.2, DAGLA, ITGB3, ENSG00000264435, CGA, ENTREP2, ATP10D, ANP32A, KLF8, RNU4ATAC,
USP3, ENSG00000227492, THYN1, TPT1, PARP4, KCNB2, SMARCD1, C1orf21, CNNM3, RNA5SP528, HYAL3, PON2, FKBP7, IBA57, LOC124905166, ENSG00000280249, SEC61A1, EEF1DP8, CTSD, RNF19A, RAP1GAP, ST13P19, ENSG00000255965, AL121790.2, CRLF3,
AC079336.1, AL158152.2, AL359878.1, KLHDC9, LOC102723670, COX20, LCP2, OSGEP, MIR4672, VWA8, COL17A1, ZIC3, GBX2-AS1, SAXO4, ENSG00000251627, LAMTOR1, TCEAL7, RIGI, ENSG00000182814, ENSG00000225511, HAPSTR2, ENSG00000272801, STRBP, KIAA2013P1, ENSG00000255533,
TBC1D31, ENSG00000272195, ENSG00000229186, ZFX, TTC14-DT, MIR370, AC124283.3, AC012363.1, DGCR5-1, RFX8, ENSG00000228485, AC004895.1, AP001107.3, ENSG00000248693, STAT5B, RN7SKP91, ENSG00000225727, LINC01254, NXPH2, TRGJP1, FERMT1, ENSG00000232187, PARD3B, ENSG00000231991, COPS2,
PZP, BDNF, RCSD1, COL26A1, SKIC2, ENSG00000253981, ACBD5, ZC3H7A, RN7SL521P, LOC101927468, RTF1, ZNF185, PABIR3, FAM222A, MOB3C, COLEC11, SMIM10L2B, RNF182, CLUL1, AQP5-AS1, CCDC57, PRNP, KCNN4, LOC124903413, POLR3F,
SMARCC1, ADAMTSL1, ABCA15P, USP2, ENSG00000271849, RNU6-780P, AC093802.2, UMODL1, ZKSCAN5, ENSG00000276675, RN7SL70P, BAIAP2, LAMB2, SPPL3, AC010181.2, LILRB3, VENTXP1, ADAMTSL2, WRN, TMC7, MTMR4, CRISP2, MBOAT7, AL138899.1, AC010319.3,
LOC646012, ATN1, SNHG21, ENSG00000233827, CSGALNACT2, INIP, SLC35F5, SLIRP, ABCC6, DENND3, AVPI1, RNU6-199P, ANKRD29, MRTFB, PCSK4, ENSG00000254633, RTN4RL1, LMNB2, AC025187.1, PLA2R1, SCG5, SPECC1, SHROOM3, ENSG00000255568, ENSG00000245468,
LNCBRM, FHL3, MICAL2, ZNF77, CFAP144, AC002558.2, ZNF839, ZFAND6, APEH, ENSG00000103472, PRXL2A, CDC42EP3, AC005703.1, MIR6730, RIMKLB, ERCC6L2-AS1, FCF1, HPF1, MRPL16, ERVK3-1, AC245140.2, WDHD1, NIT2, LYLDT1, SNCAIP-AS3,
MIR941-4, IL7R, ENSG00000260519, LPGAT1-AS1, WDR59, BAZ2B-AS1, KDM4B, RHOBTB2, FAS, ADAM12, ENSG00000140650, RPL6, ENSG00000238268, COL3A1, KMT5A, MATN4, BZW1-AS1, MYO3A, ENSG00000251445, SFT2D3, ENSG00000224510, LINC01585, C1orf105, LINC02884, ENSG00000280575,
BCS1L, NFAT5, ZFAS1, ENSG00000267858, CDKN2A, IL6R, ARV1, DLG1, PPM1G, AC092119.3, CCNB1, UBE2D4, TXNRD2, ENSG00000227018, DPH6, NADSYN1, TMCO4, SETD6, TRPS1, SCARA3, STARD5, THRAP3, OAZ3, ZNF516-DT, NDUFS1,
SMIM14, NUDCD1, GTPBP4, RPRM, RNF220, BHLHE40, THOC2, ENSG00000251131, PAICS, ENSG00000262903, NKAIN1, LMAN1, ENSG00000267699, NAT14, SEC31B, NMRAL2P, MKLN1-AS, SNHG26, ENSG00000211683, OLFML2A, HPCAL1, ZNF213-AS1, ZRANB2-DT, ENSG00000229862, AL645608.8,
CMTR2, ENSG00000276302, HAUS5-DT, ENSG00000205971, KCNA6-AS1, CCP110, NUDT7, AC078846.1, AC005523.1, ENSG00000279140, SRGN, RIPOR3, USP7-AS1, TOP2A, RFKP6, ENSG00000260007, MIR527, ENSG00000281359, SELPLG, FAM180B, ENSG00000274798, ENSG00000220378, ENSG00000237676, ADAM8, RN7SL850P,
CLK3, PI4K2A, ENSG00000261299, ENSG00000235354, MRPL35P2, AL592494.2, PFDN2, ENSG00000276805, AC005225.2, EFHB, ENSG00000261608, SLC9A3-OT1, LINC00567, ENSG00000244167, ENSG00000277922, AL161668.1, ARHGAP45, SCHIP1, COX7A2L, MYLIP, MIR6853, AL050403.2, WRNIP1, ENSG00000234297, ZNF264,
ENSG00000250282, ENSG00000273217, COQ3, CSGALNACT1-AS1, SLC2A13, ENSG00000224441, AC092484.1, ENSG00000276784, COL5A1, NOC2L, LSM11, RN7SL653P, DNAH3, DCAF4, ENSG00000281674, LMF1-AS1, ITGB8, SCRT1, AL627171.1, ZNF572, ARHGAP32, MT-TY, ENSG00000251161, DUSP23, DBH,
SPPL2B, PACSIN1, GRIN2D, ENSG00000236527, STYXL1, LINC00942, MAP7D2, NALCN, PIGQ, HERPUD1, AL133553.1, ENSG00000261604, AP001412.1, SEC24B-AS1, THAP12, RAB35, FAU, ATP2A1-AS1, TRAJ61, ADTRP, RPS10P10, AC245164.1, NOTCH1, SON, AL157904.1,
RMI1, LINC01252, RNU6-513P, PAX9, UBE2V2, KLLN, P4HA1, ALAD, TMEM39B, ARPC5L, CPA4, UTP4, PEAK3, ENSG00000273658, COPE, LOC124902629, RNA5SP207, ENSG00000215790, DRC8, RPS2P8, ENSG00000279495, MT1A, NME6, ENSG00000283040, ENSG00000251026,
STIM1, LRRC2, GPR137B, ALKBH2, NAA80, RBM46-AS1, ENSG00000259826, EXTL3-AS1, TBC1D8B, LINC02331, SEC13, VAX2, ZFAND3-DT, PMF1-BGLAP, RNU7-14P, MIR219A2HG, NUDT17, IL19, ENSG00000234476, PDXDC2P, ZMYND15, MRPL50, AC106782.5, ENSG00000233797, BPIFB5P,
ITGB1BP2, ZNF518B, LINC02961, DDHD1-DT, RPL7L1, ZNF599, MIR7843, EBLN3P, ARMC5, ABALON, AC099066.1, FHIP1B, LOC392145, AP2A2, OXA1L-DT, ATG16L2, RIDA, DNHD1, ENSG00000267786, OPCML, WWOX, AP001157.1, CBLB, FABP5P3, AC118553.1,
RPL39P16, LOC124904546, MMP2, SLC7A2, LINC01134, ENSG00000230521, TOR1AIP1, DEPDC4, PPFIBP1, ZNF57, PIGL, ENSG00000272931, ENSG00000170089, SLC35G3, RDH14, DUSP19, SPRY4, CYP4F3, AC018926.3, ENSG00000280239, AL133481.1, JDP2, ENSG00000279366, Z98259.1, ENSG00000244286,
LHFPL7, TMEM114, TM4SF1, BANP, GSDMD, CAV2, ZFP30, TCEAL2, MLST8, RNVU1-4, MYL12A, AL358933.1, ENSG00000236269, AL137246.1, TRIM5, FBXO3, ENSG00000259130, SCD5, NPHS2, VEGFA, ENSG00000270558, MIR487B, TTLL11, RPS15AP11, PLEKHF2,
KDSR-DT, WDR3, ZNF334, SFTA3, ADCY8, P2RX5-TAX1BP3, HIVEP3, KLK15, RNU6-141P, ENSG00000230061, ZNF33B, MIR4787, AFG1L, CPN2, AL162391.1, ENSG00000226226, MAP7, BEAN1-AS1, MKRN1, LOC102546299, ENSG00000219491, ATP6V1B1, THAP12P8, MDFIC, CEP85,
ENSG00000265888, ABTB1, AC104506.1, DCLRE1B, RALA, AC013762.1, TREML2, CSHL1, ENSG00000257345, PAQR5, TAX1BP1, ENSG00000259585, ENSG00000238168, AC006013.1, MAPKAPK5, SUSD4, ATP6V0E2, ENSG00000258740, SNUPN, PUS7L, DCLK2, ABCD2, ENPP4, ZNF813, ENSG00000279993,
CENPUP2, NOTCH4, DYNLT5, MAPRE1P3, KLHL36, DENND2A, CDC37, CEMIP, ENSG00000269737, SLC7A1, IFIT2, SPTAN1, ENSG00000267144, TMA16, CDC37L1, PRKCB, AC022762.1, ENSG00000279227, ORC4, ENSG00000279611, AL450344.1, PLXND1, EEF1A1P23, FGF12, ENSG00000267110,
MIR4999, NAV2-AS3, TUT4, HEXB, ZACN, MIR152, SLC4A2, LOC124900433, KLK10, SEPTIN7P2, AC116021.1, ENSG00000250536, ENSG00000228782, IFT80, ZC3H12D, PLXDC1, PSMD8, ENSG00000233806, MIR6783, SLC71A3P, TPP2, ENSG00000275945, RXRG, LARS1, ADAM11,
ENSG00000259953, TRIP11, LOC124906712, TLCD4, PTTG1, LDAH, CCNK, AC020658.2, ACBD3, PLD5, COLGALT2, PAIP1, ENSG00000259707, MRPL36, OTUD4, AC093152.1, ENSG00000279044, ZDHHC23, CBX7, PDE1C, BICC1, CDCA5, LRFN1, ENSG00000196951, SRSF10,
ATOSB, RNA5SP413, ENSG00000236677, AL442128.2, AC007064.2, AC009065.1, MYG1-AS1, GID8, RNU6-570P, TMEM130, AP002478.2, AC027088.2, GRK3, E2F8, LOC124904135, ENSG00000254453, SNRNP48, MAGED2, BRCA1, RNU6-700P, RPL18P13, SLC52A2, ARL15, DAPP1, RNU6-1057P,
EOLA1-DT, SCRIB, AC079907.1, ALPK2, ENSG00000280017, PDGFC, TRPM3, KIF9, THAP12P3, CFLAR-AS1, ASH2L, LOC105369728, CNOT7, AC025752.1, AL392172.1, TAPT1, FAAP20, LOC105375614, LINC00687, AC124944.1, PLCH1, MRPS16, RBM46, PPP1R14A, THUMPD1,
RGN, LOC389602, ENSG00000259565, SASH3, ENSG00000233216, FDPS, MYCBP, RNA5SP150, LRGUK, SURF2, ENSG00000273908, ENSG00000237021, ACTN3, NBPF14, Z97200.1, TRIM33, DGCR2, AP001505.1, PRR11, AC005520.5, PDCD4, CRAT, ENSG00000233966, SPECC1-DT, MIR1238,
UBA5, AC007249.1, ENSG00000273432, GTF2H2C, ENSG00000237938, MIR6754, TRH, AC019254.2, DNAAF4, RPL35, ENSG00000272980, RBBP7, RNU6-2, SULF1, PSMB3P1, GDF10, TBC1D2, UBTF, SLC25A24, MMP7, TMEM183AP2, USP31, CD81, FST, ENSG00000261427,
PSTPIP1, OSGEPL1-AS1, RPS2P51, ENSG00000230084, BMF, CMAS, ENSG00000283528, TRIM46, ENSG00000223774, NCOA5LP, AC012615.2, SERTAD4, LARGE1, LOC101928796, PRCD, ENSG00000271664, PCBP3, PIGPP4, LRBA, NAA25, SLCO6A1, MID1IP1, AC007223.1, AL390294.1, POLI,
LSP1, AC010163.1, GPR143, PRDM4, SFRP1, IL10RA, LITAF, MXD4, AL354824.1, CCNC, DGKA, CNPY4, SOX21, ENSG00000227201, ENSG00000224318, GNG3, SLC2A9, MCF2, NRAD1, ENSG00000253882, ANXA9, PMS2P7, LITATS1, DGKD, CCDC86,
LTBR, ENSG00000231942, ENSG00000259160, GIT1, RPL13AP20, ENSG00000269961, UBXN10-AS1, ITGAE, HNRNPK, IRF2, ZNF503-AS2, ENSG00000260340, BRD3, FUCA2, GSDMC, MIR199A1, AC025766.1, MYNN, GNMT, XYLT2, CIMAP1A, CPZ, FAM30A, ENSG00000226912, ENSG00000272662,
FAM86B1, MMD, RBM39, TMEM163, SYCE1, TNF, GYS1, GTF2IRD2B, LTBP2, ZNF892, ENSG00000252011, DCDC2, ZBTB44, TRMO, BSPRY, STRC, NWD1, TJP3, ENSG00000255669, SELENOP, ENSG00000269014, MRPL47, IRX6, TMEM256, SOD1,
SYCN, CENPF, CAP2, ADNP-AS1, RNU6-664P, RPS3AP53, IQSEC2, ZBTB47, RGS9BP, MCM5, GRIA4, ENSG00000263307, P2RX2, ENSG00000272145, RPL7P6, AL157373.2, AL360268.1, ENSG00000257800, KCNK1, AGAP3, UEVLD, RDH5, ENSG00000254791, RPS6, LOC101926907,
KCNB1, LINC02652, ANO6, NIPSNAP2, ANKRD50, PPM1N, ENSG00000279441, SERGEF, LOC100420800, KIF23, ENSG00000164053, PEDS1-UBE2V1, PLCG1-AS1, OR56B4, EXOC5P1, ENSG00000259709, MAN1B1, INKA2, ENSG00000269755, LOC127814295, RASL11B, DTWD1, THAP11, ENSG00000271714, ENSG00000268889,
SLC26A4, AC009509.4, ATP5PD, DNAAF9, LINC03143, ENSG00000231726, AHCYP4, AC010223.1, HYI-AS1, STX12, JMY, TRBJ2-7, FRMPD2, DIRAS3, RPL21P18, MTND4LP23, CENPCP1, ACTR3-AS1, ENSG00000231154, AP003171.1, ABHD1, PLEKHA3, TMOD4, CEP19, CTLA4,
XAGE3, RRP1, DNAJB1P2, AC139493.2, CTNNA2, DLGAP4-AS1, LOXL4, DDX19B, ARHGAP18, TFPT, ANP32BP1, RNU6-398P, CBX1, NFIC, ENSG00000259650, ACP1, LRPPRC, DCAF6, CLDN9, ENSG00000264644, PCBD2, PGF, VIT, SCARNA2, OPN3,
ENSG00000225938, NOXO1, METTL6, DVL1, ARL2BP, TRAJ59, LINC02090, LOC107984918, MRNIP, TMEM170B, CLCN2, HCG20, WNK1, LNCOC1, PI16, SAA1, ARHGEF12, AC008655.2, HSD3B7, IL12B, PSG8-AS1, FBL, LINC01554, GPR19, AC018553.2,
GLIPR2, DAAM2, CACNB3, RAB30, AC100791.3, AL137078.1, ENSG00000237082, OC90, ENTPD1-AS1, RNU7-107P, PCK1, IDH1, DBF4, PIM1, SCP2, AC004528.2, EN2-DT, OR7E156P, ATP6V1C1, BTBD7, PRPF38B, HEG1, LOC100129422, DDX11-AS1, AC135782.3,
NLN, ENSG00000234863, INPP5E, DHH-AS1, PTPN21, ENSG00000249435, SETD3, ENSG00000267681, RBM44, ENSG00000239332, MED25, ADRM1, LOC101927608, OR7E83P, ENSG00000260688, ENSG00000278424, MIR208B, COPS7B, CSE1L, AC134349.1, CGAS, ISY1, OTUD6B-AS1, RASA1, NOL10,
AC092127.1, ENSG00000233247, ARHGAP19-SLIT1, ENSG00000229947, ATXN7L3-AS1, ATP2C2, MGAT4A, RSRP1, RARRES2P10, GRID1, LOC124901505, SEC14L2, MYCL-AS1, RNU7-50P, PPP1R14B-AS1, ITK, ENSG00000280778, CBFB, SLC16A4, NIFK, G2E3, ENSG00000225905, AC004948.1, SCN8A, TLCD5,
LOC101927845, SLC12A2, CCNO, AC092807.1, SURF4, MAGEB2, LINC00410, ENSG00000268230, AP000432.1, LINC01730, RTKN2, NRIP3-DT, RPL21P50, UBE2C, PHEX-AS1, ARMC10, VSTM2B-DT, MRPL32, TMEM145, LINC01159, LOC105369595, ENSG00000245552, ERI3, MYH11, LINC02217,
ADAP2, AC144521.1, RABL3, SLC9A8, ASAH2B, ENSG00000223396, GPR75-ASB3, NBPF12, RN7SL78P, ENSG00000270069, NEK4, ENSG00000268582, LTAP1, PNN, AL645608.5, ENSG00000246889, METTL5, DNAJB13, FAM174C, AC010761.3, TRIM45, ENSG00000258759, SLC18A2, SIRPB1, CAPG,
TMEM215, AC008738.2, TEX264, ARHGEF33, STAT6, DOHH, LINC02130, HOOK3, RPL34, OR51B3P, ENSG00000283023, AP001198.2, ENSG00000229759, FBXO6, POMGNT1, NDUFB9P1, RPS6KA1, SMG1, TECPR2, STIM1-AS1, LRRC8A, TMEM14B-DT, EMC1-AS1, MIR181A2HG, RPL32P18,
ENSG00000272657, ENSG00000225446, JAGN1, ADAMTS12, LHFPL4, MTR, AL049840.4, NSD1, ORC6, SAXO6, MRTO4, ADAD2-AS1, RN7SL636P, RABL2A, CEP104, PROM2, MYOM3, SMYD3, ZNF304, QPRT, MIR3147HG, LOC101928450, ENSG00000276664, ENC1, RPS3AP54,
ENSG00000283251, ENSG00000239256, ENSG00000064489, MPI, FBXO21, NDUFC2-KCTD14, AL158832.1, GCM2, RPL13A, ENSG00000258595, LOC105372430, ZNF565, NAMPTP1, AL513320.1, APOB, ZNF91, ENSG00000279689, SLC30A5, TTC34, MIR6070, TATDN2P1, ENSG00000229647, LGALS3BP, AL355490.2, AC004975.2,
AP006621.1, SNHG29, NOL4L-AS1, USP27X-DT, PPATP1, TSEN34, GULP1, LINC01825, MUC3A, PJA1, PTPRO, CR2, ENSG00000257645, ENSG00000258415, SLX4IP, EPN2, SERINC1, ENSG00000251108, AC103724.3, AC133550.3, H3P20, WNK2, SMPD2, AL160286.2, AC145207.1,
AK1, RN7SL405P, ARHGAP11A, ENSG00000275693, CSGALNACT2-DT, C11orf68, P3H2, ENSG00000215221, APCDD1L, SLC46A3, ATP1A4, LINC01012, RETREG3, ENSG00000197943, ENSG00000224829, ENSG00000279480, ZNF653, MIR5197, ENSG00000229118, CCDC66, DNM1P46, LOC100287290, UBE2L3, ENSG00000253348, ENSG00000256591,
MIR4688, LINC01779, ZCCHC9, UTP6, ENSG00000258463, AC120042.2, ENSG00000234789, AL035252.3, ENSG00000272693, RPS20P31, MECP2, UQCRQ, RPUSD2, PIAS2, ATP2B4, ENSG00000272734, FKBP5, CNTNAP5-DT, ABTB2, INTS6P1, AC078929.1, TMCC2, UFSP2, ANKRD52, ENSG00000282501,
PRPSAP2, CACNG8, AL031587.2, ENSG00000213453, CNOT6L, RN7SL546P, IGHG4, RPSAP5, OAS1, NKIRAS2, LIMCH1, FER1L5, AGO3, ENSG00000240338, DDX41, NHERF1, HACD2, MTND3P8, C11orf65, CEP85L, ENSG00000233747, RAPH1, MIR4437, PEX14, CNTNAP1,
ENSG00000226472, PIGK, COL6A4P1, GPS2, DNMBP, COQ2, KCMF1, BRSK2, GOLPH3, LOC100419830, CHORDC1, NEMP2, TMEM72-AS1, HSPA5, LOC124902013, BANF2, NFE2L1, C1orf198, ARL5A, DMRT1, MIR8087, ABCG8, SSU72-AS1, AP001107.2, LINC01704,
NEU3, RNASEK-C17orf49, ENSG00000232104, CACNA1D, RN7SL14P, NUAK1, ENSG00000237864, AATBC, PEAK1, ENSG00000063587, GALNT7, ENSG00000236698, CYCSP52, ENSG00000283669, AC126177.3, FAM162B, CYP4F36P, PCDHGC3, TMEM106B, SPOP, ENSG00000261333, ENSG00000231728, AC027045.2, NDUFAF3, NRXN2,
ENSG00000269533, RPL21P37, IL12A, PAH, CDCA2, PRRC2C, ENSG00000278531, ENSG00000258623, ANKRD24, EBF4, EIF4EBP3, NTRAS, COL8A1, SNAI3-AS1, MEIOC, ZNF594, ENSG00000227838, ENSG00000226944, ENSG00000233974, EDN1, LOC105376892, FGF17, LOC107984948, LOC124908064, MIR6508,
RBFADN, PYGB, ENSG00000226085, MFSD2B, EME2, DNAJC24, LSM2, CCDC33, OR51E1, MRPS18B, LOC124900457, ZG16B, SNORD29, FBXO9, SERPINI1, ENSG00000278045, NPTX1, KCNQ1-AS1, ENSG00000230140, AC018553.1, UBE2Q2P2, TMEM82, ENSG00000225940, AC006960.3, UGCG,
ENSG00000267653, NR1D2, MRPL20-AS1, FGFR3P4, ATP6V0CP3, ENSG00000267261, LOC101929566, MAPK4, KCTD20, IFIH1, FGD4, LOC102724594, RXFP4, ENOX1, CAMLG, HNRNPA0, AC244517.7, RRP1B, CLIP3, IL4R, SDHAP2, HSPA5-DT, SLC16A1, UBXN7, RARA,
CHD8, UQCC3, BAD, ENSG00000267436, VAV3, CU104787.1, NR4A3, AC104777.1, PTAFR, ATP5F1E, ENSG00000282413, PHLDA3, F2, TBILA, GALNT12, LINC02945, PACSIN2, RNF39, AC068446.2, NT5C2, ERMP1, MMP16, MGST1, ENSG00000214189, ENSG00000214546,
ENSG00000280402, ENSG00000267654, EPSTI1, ENSG00000279135, HK2, ENSG00000258539, PPP2R5E, NUMBL, ENSG00000266933, ZBTB12, UBXN10, GPAA1, ACOX2, CWC25, SYNJ2, ENSG00000256982, RNU1-72P, CPA5, ENSG00000272894, ANKRD63, TMEM212, AC021491.1, ENSG00000281880, ATAT1, AC008608.2,
PSMD11, EZR-AS1, ATP5IF1, SRD5A1, FAM50A, RFX5-AS1, ENSG00000279673, UBE2D1, PAGE4, ADGRL1, H2AZ2, GOLGA6L17P, CT45A10, GOSR1, SNRPA1, ENSG00000257985, CDHR4, SYNPO2L, SNX30-DT, C2CD4B, LETM2, SYCE3, ENSG00000261245, EEPD1, RPSAP17,
LINC00917, ENG, ENSG00000237351, ENSG00000283220, RASSF9, ATXN1, ENSG00000280247, ENSG00000270099, ABCB8, CHP2, ZNF559, LNCATV, AADACP1, PFKP, CCDC74B, STX17, CSAD, ARX, DUX4L28, ENSG00000236021, SEC1P, ENSG00000213959, GLO1, ARK2C, HDAC4-AS1,
IKZF2, SLC8B1, ENSG00000205622, TRMT61B, KRTAP3-4P, TNFAIP3, RPL17P41, PTPRZ1, MALSU1, ERI2, AC007029.1, YAP1, TALDO1, LOC105379311, U2SURP, CNPY2, COA4, RRAGB, NBPF15, SP100, H2AC10P, ENSG00000232725, GGA2, SUGT1, KNL1,
ENSG00000255663, GNGT2, DNAJC9, DDX10, MRPL23-AS1, ENSG00000270604, PIDD1, SLC18A1, TRIB3, OR4G3P, RELCH, ENSG00000254979, AP000873.4, ENSG00000280354, CCNA1, TVP23A, GATM, RPL13P6, ENSG00000260081, AC090510.2, SLC20A1, HUNK, MFSD1, POMGNT2, ZMYND12,
GALNT11, DRG2, P2RY1, RN7SL4P, ENSG00000250105, AL160006.1, SNORA27, MIR142HG, FGF22, LNX1-AS2, CLCN3, MDH2, AC074183.1, KIAA1614-AS1, ENSG00000280407, AARSD1, LOC730098, TNRC18, AC126773.3, ENSG00000186301, STMN3, MAP3K13, PLEKHO1, AC002310.4, ENSG00000215493,
AK7, CPEB2, AC007250.1, ENSG00000276530, AL352984.1, AC099314.1, NKG7, DPF2, ADAM24P, MIR138-2, ENSG00000269896, COL16A1, ATP6V1C2, ENSG00000279833, BOLL, BARX1-DT, AC092944.1, ENSG00000228043, RAB12, KCNE3, ENSG00000270412, ASB16-AS1, ACAT2, RAB3GAP1, AC018541.1,
SNX2, SEC61G, ENSG00000237980, CDC20B, ASTE1, EPHA5-AS1, EPB42, TUBB4B, DSCR9, SMAD3-AS1, FBXO36, VWA3B, ENSG00000259461, ENSG00000237298, COMMD10, EPOP, ZNF559-ZNF177, DTX1, ENSG00000227543, ENSG00000246877, ENSG00000268870, ENSG00000279744, MIR373, MIR6784, PCCA,
PRMT9, SELENOH, SNORD38B, ILRUN-AS1, NDUFC2, AL354872.2, GVQW3, ENSG00000183308, AC008734.2, AP2S1, ENSG00000260641, BBOF1, TCIRG1, PTDSS1, NUP214, RAB38, GNPTAB, C9orf78, ZNF468, LINC02774, AMN1, HCFC2, ENSG00000256007, LOC105369329, BARD1,
CYP4Z1, TRIML2, AC005387.2, VSIG10L, PLEKHB2, GOLGA1, AC015802.5, ENSG00000277324, NLE1, NRXN1, BIRC6, BAHD1, STX6, PDXK, ENSG00000239392, RNF213-AS1, RNF14P3, LINC02596, AC110769.1, NAA10, RNF170, SACK1C, RNF2, ENSG00000228283, TSPAN32,
LRRC34, FRG1BP, EBAG9, PTDSS2, ITGB5, GNAQ, LINC02244, ENSG00000251569, ALG2, EIF4B, NUCB2, SDS, SYNJ2BP, SPAAR, SUMF2, UBALD2, ENSG00000251535, CD164, METTL17, TRMT1L, KCNK12, CST6, TRA2B, IGHD3-16, R3HCC1,
ELAVL2, LOC729654, ZEB2, ENSG00000227055, AP000757.2, ENSG00000213790, ARL2BPP10, AL137856.1, AC073957.2, EARS2, LRAT, ENSG00000259529, GUSBP12, CRYGEP, TTC3, LRPAP1, AC017104.1, CDC27, RASSF4, ENSG00000255992, RPL29P34, ZFTA, VPREB1, C11orf98, ENSG00000223419,
THNSL1, PHYKPL, SH3BGRL2, ENSG00000258130, ITIH1, ENSG00000276431, PLEKHD1, PDLIM5, MIR96, ANKRD54, ENSG00000249319, PPWD1, HHATL, CYP2T3P, RNU6-159P, CIAO2AP1, UHRF1, CYREN, NDUFAF8, RPL26, GK, GPER1, SEPHS2, RNF41, SRPX,
SNAP91, TPI1, ENSG00000259874, NECTIN2, TMEM263-DT, RAB2B, LARP1BP1, MIR302D, TM6SF1, PRKD1, ART1, ENSG00000225169, NOD1, ROGDI, LOC124902280, NGF, SNORD115-5, INPP5D, AL162231.2, ENSG00000271443, ENSG00000260037, RUNDC3A, ZNF781, LRRTM2, AP001790.1,
LMO7, DNTTIP2, AC074389.3, MCTP1, SNHG28, ENSG00000230500, EEF1GP3, JMJD7-PLA2G4B, THBS4-AS1, AL365255.1, ENSG00000204055, ENSG00000267661, ENSG00000258425, OLFML3, RPS2P21, RABGAP1, ADGRG1, NF2, AL136131.2, ENSG00000224295, BCRP8, TMPRSS3, AC087752.3, LRP12, RPL35P6,
SNORD104, ENO1-AS1, ADGRE5, SNX10, SEZ6L, ORC3, LAMA3, ADCK2, ENSG00000229815, DCPS, SYTL4, NDST2, ZNF141, ZNF675, GPR27, GRB10, FASTK, GDE1, ENSG00000241456, FAM230C, CD68, AC009495.1, LRRFIP1, AL022323.4, RNF138,
UNC13B, ENSG00000250914, FBXO46, ALG14, PSMD12, JAK2, RDXP1, UVRAG, B4GALNT3, SLC1A5, FCER2, AC009812.1, PALM2AKAP2, AC113391.2, FOXO3B, ENSG00000224806, ENSG00000229237, ADGRL1-AS1, RILPL2, AC010997.5, SRP68, MIR6719, EIF1AX, ASCC2, MEIOB,
CDCA7L, VPS16, RWDD1, PKP4-AS1, SFMBT2, AC004233.2, MORN3, GRAMD1B, OR52W1, UBE2N, SCTR, GLTP, MIR4530, U2SURP-AS1, MAP4K1-AS1, MIR641, C11orf96, RARRES2P9, RN7SKP80, ANTXR1, TAF5L, METAP1, AC018557.1, KSR1, CHRM2,
GLYR1, AJ009632.2, CCDC150, ADARB1, SNHG18, ENSG00000229407, VPS41, TNNT3, MPPED1, NRP1, ENSG00000168746, TRIM69, LINC01990, RALBP1, KLHL21, ENSG00000228897, KRT89P, SACS, ENSG00000273142, VWA5B2, NPFFR1, ENSG00000254692, OTULIN-DT, AC079305.3, RPL7AP82,
ENSG00000277602, ENSG00000242097, ENSG00000212789, GATA6-AS1, ENSG00000235278, CYP3A51P, SEC14L5, PIGH, IL20RB, ENSG00000233928, AC002470.1, EID3, ENSG00000237923, MRPS5, FAM86B3P, IRX3, ENSG00000272556, HAVCR2, SYT6, HDHD2, ENSG00000234713, AL592464.2, PPP1R36, ENSG00000270433, AC104389.5,
MHENCR, ENSG00000217805, AARS2, INAVA, RUNX2, ERMARD, AL512625.2, SLC1A3, KATNA1, LOC101928499, ENSG00000234534, ENSG00000265853, CPA3, GINS4, NPLOC4, SEC23A, TSC22D3, STX18, VGLL3, CHAMP1, SECTM1, ADAD1, LOC124901196, ZNF35, ILF2,
F12, LRP2, ICAM3, CENATAC, ALPL, CLDND1-AS1, ENSG00000249967, IDH1-AS1, ENSG00000279363, ENSG00000228144, TEX52, PRR22, DLX1, ACYP1, GINS2, UBE2A, LOC100533852, CCM2L, ENSG00000271483, ZBTB8A, WASHC5, ENSG00000279320, ERAP2, TTC9, EVI5L,
MCM3, KRT73-AS1, ENSG00000224467, AXIN1, PVR, MIR623, YIPF4, HIP1, COP1, RPS19, SGK1, FBXO2, ACTRT3, ENSG00000275217, JKAMP, TECPR1, FER1L6-AS1, AC026495.1, CLEC4GP1, CD200R1L, SEC14L6, ENSG00000254483, ATP6V1G1, DDIT4, ORC2,
LY6S-AS1, S100A2, SPG11, PARPBP, BSDC1, GREM2, CENPS-CORT, ENSG00000272166, ENSG00000156273, MTCO2P30, AC002480.1, ENSG00000168852, SARDH, ENSG00000226074, SDSL, VPS45, PSMA7, BHMT2, TMEM26, PDS5B, AC132938.1, IARS1, SLC25A22, ENSG00000267595, ANKS1B,
THOC6, CDK7, CHMP4B, NEXN-AS1, CROT, ENSG00000233929, ARFGAP1, HIST2H2AA3, SACK1A, PRPH, SEMA5A, ENSG00000242293, ENSG00000253454, KPNA6, SNPH, GEMIN5, KRAS, NCBP2AS2, ENSG00000261595, ENSG00000233902, APLP2, REPIN1-AS1, TMEM38A, DHCR24, TPM4,
MIR6735, GLT8D1, AC013731.1, ENSG00000280087, SUZ12, WASH3P, CCT8, CACNA1G, BTN3A3, PTPRS, CDH11, MIR656, SSUH2, AC012368.2, C19orf12, KLHL30, ENSG00000258504, ENSG00000259630, LINC00606, NCOA4, RPN2, LINC01347, NPC1L1, MIR4279, ENSG00000224677,
SGPP1, NUP62CL, CA14, IGHD6-25, HEXIM1, AC005082.1, LRRC78P, AL356489.1, ACSS1, AL162274.2, ZNF708, LINC01511, NBEAL1, S100A11P9, AC138207.1, KLC3, ATPAF1, STAP1, AC090181.2, CACNB4, CD22, ZFP36, ELOA, KNCN, XNDC1N,
MAFG, ENSG00000278144, RPL18P12, LOC100506869, ENSG00000268133, ZNF385C, ENSG00000263045, ENSG00000158747, TGS1, CLEC4OP, RTF2, ADSS1, ENSG00000271547, AL390866.1, PGM5, TSPAN9, H2AC17, ENSG00000248727, ENSG00000279413, SNORD95, AC099811.4, AC118754.2, NT5E, AC009065.5, AC023078.1,
SLC26A6, MAPK7, ENSG00000232882, CTCF, OXLD1, FAM242A, USP19, ENSG00000276141, GSTP1, MAPK8IP1, ENSG00000278865, KRTAP12-2, NFXL1, PNPLA3, CCDC174, C10orf55, LYRM7, AC068189.1, AP006287.2, CNTROB, TSPAN10, LILRA2, HERC3, USP51, GIPC2,
RN7SKP127, LOC101927344, ZNF521, FANCI, MAP4K1, EXD1, PPIL6, SLC35E4, ENSG00000213601, MAP3K12, ENSG00000279605, ENSG00000245261, MON1B, AL590822.1, NR2F2-AS1, SLC4A11, ATXN2, UBE2Z, TTC16, MYO1E, KPTN, RN7SL181P, DRC4, IPMK, ENSG00000218834,
RPL7AP4, TFR2, LINC01414, AC009093.2, ENSG00000186369, MT-CYB, ENSG00000230665, RNU6-559P, SORD2P, ENSG00000226976, PARD3, UBE3C, BLCAP, ARHGEF26, AC074050.4, MAPKBP1, SH2D3A, ENSG00000177770, TTLL7, ST20-MTHFS, MIR4487, REPIN1, SLC11A1, OVOL1-AS1, RPL23AP21,
ENSG00000257341, PIK3CD-AS1, KLF13, NEXN, PCDHGA10, TMEM171, AL583722.3, VWC2, OR1F2P, LAMB4, FUBP1, TMEM126A, POU2F3-AS1, ENSG00000253266, AC096711.2, CARMIL3, ENSG00000267764, STEAP3, ZNF71, TUB, GAPT, LCMT1, TMEM274P, ETFRF1P1, AL008718.2,
CARM1, ARHGAP12, SLC43A2, AC092567.1, DOCK4, ANO1, RPL5P3, CACNA1E, KCNK6, PLPP2, ARHGEF2, TBX3, SPAG9, FANCL, ENSG00000264070, CYC1, TPMT, DDN, LOC105369885, ELP1, AC112907.3, EPHB6, ENSG00000224476, KCNK10, AL162386.2,
AL121987.1, RPS20P28, LINC01852, THSD1, NCAPH, NUP107, SULT1A1, ENSG00000259287, SH3BP2, RPS2P37, METTL27, MRPL33, PPTC7, AGAP2, PTPN12, MIR770, ENSG00000279362, LOLI1, PREPL, RND1, AP003419.3, LINC00635, WT1, ENSG00000276116, AL136234.1,
ATF7-NPFF, BRAP, ENSG00000251508, LNP1, AL139286.2, AC019118.2, LINC01353, ECT2L, ENSG00000151327, COA7, NAALADL2, MYOT, AL355310.3, LACC1, DYNLT4, LOC105371129, GUCY2D, AC089987.2, ENSG00000225675, RFXAP, NTN3, SNN, H1-0, LANCL3, GRAMD4,
CD58, AC074050.2, MRPS30-DT, ENSG00000263627, MUC16, RPP38, ALX1, AC068196.1, GALNT16, PACRGL, ZNF302, MIR30A, GORAB-AS1, VAMP2, RPH3A, SYN2, L2HGDH, ENSG00000236939, SH2D6, AKT2, AL162424.1, ELP2, AC114956.3, WDR41, AC008403.3,
PCBP4, AC020910.5, ENSG00000234426, LOC124904048, NUTF2P4, NFIX, MIR6891, CYP21A1P, ZNF550, DENND4C, GEMIN7, DPYD, ENSG00000163602, COXFA4L3, ABCB10, ACOT8, MSRB1, AC034102.3, RANBP3L, ENSG00000268465, FAM222A-AS1, SETBP1-DT, HSPB8, ENSG00000211682, RPL34P27,
ENSG00000267265, ENSG00000273720, EIF3J, ZBTB41, AC093458.1, ENSG00000272741, RNU6-657P, LINC01429, SLC47A2, AL450344.3, MIR6507, LINC02249, QKI, HLCS, AC027031.1, ENSG00000237879, ENSG00000230157, PLSCR2, FEZ2, ENSG00000271002, ENSG00000261419, ENSG00000264920, ENSG00000236491, RLF, UFSP1,
MBIP, ENSG00000270136, TCP1P3, CEPT1, RARB, ENSG00000249412, PLA2G2E, NELFA, CAAP1, ENSG00000248208, ZMPSTE24, MECOM, ENSG00000267046, EIF3M, PYROXD2, PLEKHH2, REG3A, AC011840.4, ENSG00000234233, ENSG00000250825, AC131009.3, TRNP1, SNORD88C, AC108673.2, CATSPER2P1,
PDCD2P1, GLS2, F2R, AC015849.2, TTC24, AC010536.2, C1orf216, RALGAPA1P1, RECQL4, HDHD5, CNOT10, SNORD34, AL117379.1, ZC3H7B, DPP4, BIN2, POLR1C, ANKHD1-DT, SLC25A25, VPS18, FBXO47, PASD1, FAM86C1P, METTL18, MTND6P5,
IPPK, MRPS26, MYCL, ENSG00000205361, DMTF1-AS1, CLCNKA, TMC8, ENSG00000167807, LINC01010, LARP4B-DT, MOB3B, SYNE3-AS1, AC114730.1, EDC3, MROH3P, LINC02303, AC243830.2, HOXA1, TESK2, PIGO, STOX1, ACP2, LUCAT1, AL355102.5, POLG2,
PXN-AS1, TNNI3, COPS8-DT, AL109923.1, MEF2A, CEP43, BANCR, PDSS2, ATP7B, C8orf34, ACAD8, SSTR5-AS1, PITX2, H2BC2P, AC104170.2, ULK4, RASSF10, LCN9, GOLGA8N, LOC101928565, ST3GAL6, ENSG00000230526, C1orf56, LOC105372710, RAB10,
ADPRH, MEGF10, ENSG00000234927, AC099524.1, AC016737.2, ENSG00000227508, RSF1, AC027031.2, AL121796.1, PDPR, APBB1, CIAO3, CIAO2A, NARS1, RGPD1, CSTF2, LOC101927822, TG, ANKRD16, VIM-AS1, SLC38A5, MIR194-2HG, GPR45, VSIG10, TPCN2,
TEX13C, FXYD6-FXYD2, SURF6, TMEM184B, CLCN1, ZFP3-DT, AL158055.1, RAC3, DMRT2, USP27X, MAPK8IP2, GABRA5, SIRT1, MAT2B, TGFB1, MT2A, DDRGK1, ADORA1, COX16, SRL, VAC14-AS1, KANSL1, LINC-PINT, WNT2, ASPDH,
ENSG00000271318, PKD2L2, RDH10-AS1, TNS2, ZNF396, AC135895.1, TBC1D30, NCF4-AS1, ENSG00000256774, PURA, MAP3K1, STK38L, ADGRL4, SACK1E, ENSG00000255309, GSDME, ENSG00000249249, B3GALNT1, VEZTP1, MCM10, ENSG00000237854, MRPS17, AC095057.2, NEUROD1, MIR5689HG
